# peptic esophagitis

Organism: Mus musculus
Source: Alliance of Genome Resources disease annotations
Evidence codes: IEA electronic annotation

INFLAMMATION of the ESOPHAGUS that is caused by the reflux of GASTRIC JUICE with contents of the STOMACH and DUODENUM.

Associated genes (13):
- Psmb9 (proteasome (prosome, macropain) subunit, beta type 9 (large multifunctional peptidase 2)): marker via orthology, IEA based on Psmb9 (Rno)
- Cldn4 (claudin 4): marker via orthology, IEA based on Cldn4 (Rno)
- F11r (F11 receptor): marker via orthology, IEA based on F11r (Rno)
- Cldn3 (claudin 3): marker via orthology, IEA based on Cldn3 (Rno)
- Egfr (epidermal growth factor receptor): marker via orthology, IEA based on Egfr (Rno)
- Tjp1 (tight junction protein 1): marker via orthology, IEA based on Tjp1 (Rno)
- Bmp4 (bone morphogenetic protein 4): marker via orthology, IEA based on Bmp4 (Rno)
- Ptges (prostaglandin E synthase): marker via orthology, IEA based on Ptges (Rno)
- Ccl5 (C-C motif chemokine ligand 5): marker via orthology, IEA based on Ccl5 (Rno)
- Il5 (interleukin 5): marker via orthology, IEA based on Il5 (Rno)
- Il13 (interleukin 13): marker via orthology, IEA based on Il13 (Rno)
- Vdr (vitamin D (1,25-dihydroxyvitamin D3) receptor): implicated via orthology, IEA based on VDR (Hsa)
- Tnf (tumor necrosis factor): implicated via orthology, IEA based on Tnf (Rno)

Identifier: DOID:13976
Synonyms: Peptic Esophagitides; peptic reflux disease; Reflux Esophagitides; Reflux Esophagitis; reflux oesophagitis
Parent terms: is a esophagitis; is a peptic ulcer disease
